aggresome
Canis lupus familiaris, Gene Ontology annotations

An inclusion body formed by dynein-dependent retrograde transport of an aggregated protein on microtubules.

Identifier: GO:0016235
Parent terms: is a inclusion body
Aspect: cellular component
Evidence codes: IEA electronic annotation; ISS sequence or structural similarity

Genes annotated directly (1):
- PSEN1 (presenilin 1): located in, IEA; ISS

Genes annotated directly: located in, IEA (5):
HDAC6 PRKN RNF32 SQSTM1 TRIM37
